microRNA set: cytoplasmic cyclin-dependent protein kinase holoenzyme complex (GO:0000308)
Species: Mus musculus
Database: miEAA, GO Annotations indirect mature

microRNAs (1):
mmu-miR-340-5p
